increased histone H3-K4 methylation at telomere during vegetative growth
Schizosaccharomyces pombe, PomBase single-locus phenotype annotations

A cellular process phenotype observed in the vegetative growth phase of the life cycle in which the methylation of lysine at position 4 of histone H3 in telomeric regions occurs to a greater extent than normal.

Identifier: FYPO:0005062
Synonyms: increased histone H3 K4 methylation at telomere; increased histone H3-K4 methylation at telomeric region; increased histone H3K4 methylation at telomere; increased histone H3K4me at telomere; increased histone lysine H3 K4 methylation at telomere
Parent terms: is a increased histone methylation during vegetative growth; is a abnormal histone H3-K4 methylation during vegetative growth; is a abnormal histone methylation at telomere during vegetative growth

Genes whose perturbation gives this phenotype (2):
- rhp6 (ubiquitin-conjugating enzyme E2 2): rhp6+ (wild_type, Overexpression, Co-immunoprecipitation experiment) PMID:12417737
- ubc15 (ubiquitin-conjugating enzyme Ubc15): ubc15+ (wild_type, Overexpression, Co-immunoprecipitation experiment) PMID:12417737
